Phylloscopus reguloides: curated Gene Ontology annotations
Source: UniProt-GOA
Evidence codes: ISS sequence or structural similarity

absorption of visible light (biological process, GO:0016038)
- SWS2 (G-protein coupled receptors family 1 profile domain-containing protein): involved in, ISS
